GO0051536 iron sulfur cluster binding
Mus musculus, miEAA, miRWalk GO mature

microRNAs (2):
- mmu-miR-301b-3p
- mmu-miR-541-5p
